# PD227875

Organism: Homo sapiens
Source: Probes & Drugs

Targets (7):
- POLB (DNA polymerase beta): biochemical pActivity 7.0
- RORC (RAR related orphan receptor C): biochemical pActivity 5.4
- MAPK1 (mitogen-activated protein kinase 1): biochemical pActivity 4.9
- SMN1 (survival of motor neuron 1, telomeric): biochemical pActivity 4.95
- NPC1 (NPC intracellular cholesterol transporter 1): biochemical pActivity 5.55
- AMPC: biochemical pActivity 5.3
- RAB9A (RAB9A, member RAS oncogene family): biochemical pActivity 5.85
